Organism: Sus scrofa
Source: Gene Ontology annotations
Aspect: biological process
Evidence codes: IBA biological aspect of ancestor; IEA electronic annotation

Genes annotated directly (1):
- ATAD1 (ATPase family AAA domain containing 1): involved in, IBA; IEA

GO term: extraction of mislocalized protein from mitochondrial outer membrane
The removal of a mislocalized protein from the mitochondrial outer membrane.
Identifier: GO:0140570
Synonyms: extraction of mislocalized protein from outer mitochondrion membrane
Parent terms: is a extraction of mislocalized protein from membrane
